Transcription factor: PAX8 (paired box 8)
Species: Homo sapiens
Database: ChEA3 tissue library, skin
Content: genes co-expressed with the factor in samples of this tissue

Co-expressed genes (300):
CRCT1, SHB, LCE3D, SPRR1B, SCNN1B, C15orf62, KRT16P6, TNIP1, TGM1, PLEKHM1, TBC1D10A, CLIC3, RP1-20N18.10, PPIF, URGCP, HIVEP2, KRTAP19-7, LCE3E, RPTN, PPARD, IER5, UBALD1, CRYBG2, EPS8L1, SPNS2,
RP11-1223D19.6, SULT2B1, CPTP, RP11-1223D19.5, RP13-672B3.5, SDCBP2, KLK8, KLHL21, PRSS8, CITED2, RP1-20N18.4, SPRR2E, CLDN17, PDLIM4, AMOTL2, ADAMTSL4, VPS37B, ZBTB7A, TMEM86A, CYSRT1, BCL9L, RP11-471N19.1, SPRR2D, MBD1, FBRS,
ZSWIM4, KRT80, TOLLIP, LCE1A, CLTB, PRRG2, SMTN, AMPD3, SSU72L5, PINK1, SPRR1A, NIBAN2, DLGAP4, IER2, PWWP2B, HSPB1, RP11-432M8.16, KLK10, ARHGAP23, LMTK3, METRNL, EPN1, EPS8L2, C6orf132, ATP12A,
KIFC3, MARK2, LGALS9C, EHD1, RP11-451H23.1, TMBIM1, NPAS1, CCDC85C, KLK5, ACTN4, UBAP1, ITPKC, ANKLE2, MAFG, SERTAD2, SH3BP5L, SLC44A2, RNF39, GSK3A, RAB11FIP5, FKBP15, BCL2L1, MED15, SLC20A2, CES2,
ZNF598, RNF225, RHCG, KLK12, ITPRIP, SSU72L4, CDC34, CCDC9, PHLDA3, LCE2D, PLK2, TICAM1, TOM1L2, ABHD8, PI4K2A, MPRIP, USP36, SH3BP1, RP11-392A14.9, KCTD11, RNF208, TBC1D2, ZDHHC5, PLA2G4B, MEF2D,
RP11-96C23.12, KLK14, TREX2, RAB35, MICALL1, BTBD18, PLEKHF1, MED25, PIEZO1, HSPB8, SSU72L3, LOC440461, MARCKSL1P1, ENPP7P12, ENPP7P6, NUTF2P5, SSU72L2, TMEM79, AKT1S1, MAP7D1, SH3GL1, TNFRSF1A, PPP1R18, AJAP1, SOWAHC,
MROH6, MARK4, SLC27A4, ELF4, ATG2A, TRIO, GIPC1, TMEM40, CDC42EP1, EPN3, MALL, RP11-175I17.6, DAPK3, KRT23, MINK1, RELA, TMPRSS13, RP11-365O16.1, TM7SF2, MEAK7, RP11-85L21.5, ZBTB12BP, KRT18P26, ZFAND3, RP11-674E16.1,
DNAJC5, SLC22A23, SLC12A4, PHLDB3, CSTB, ZNF653, KRT6A, NLRP10, UBE2Z, TSC22D4, FAM43A, CNOT12, TRIP10, LCE2C, BAIAP2, ACP7, CTC-518B2.8, KIF1C, USP2, KCNG1, DNM2, GRB7, SMURF1, FZR1, GRHL3,
WWC1, PIP5K1A, MAB21L4, LYPD5, RNASE7, BCAR1, PPP2R5B, RP11-574K11.27, PRB2, MYH9, HOMER3, SLC22A20P, ARHGEF28, RNASE8, NRG1, ZNF705G, XXBAC-BPGBPG24O18.1, MAPRE3, TFE3, JUP, LAD1, CSNK1D, PNPLA2, NDST1, SNX33,
SRP68, REXO1, ECM1, ASH2LP1, PPP1R13L, ZNF205, NIPAL4, ATP6V0C, KRT17, AVPI1, RBBP8NL, TOM1, GPR17, SBSN, UBALD2, NCOR2, MROH1, SSU72L6, ARHGEF34P, PRB1, EXT1, RP11-635N19.2, CXCL2, LCE2A, RP11-395C17.1,
C6orf47, RELT, RP11-667M19.1, CCN1, PIM1, C6orf15, SH3GLB2, HSF1, IVL, JUNB, VPS37C, SPRR3, CLEC16A, AJUBA, PPP1R15A, ADAT3, STX5, TCHHL1, FCHSD1, MT-ND5, RP5-994D16.12, CANT1, LRP10, EPHA2, ZNF777,
ABL2, MAP2K2, DDA1, AKT2, SLC66A2, RHOD, ZNF865, ERF, PTPN23, AMDHD1, MAP2K7, HR, TNFAIP3, GNA15, FURIN, CRTC2, ZDHHC18, RAI1, RRAD, EPHB3, MYO18A, DTX2, ALOXE3, RP11-302M6.4, SCX
